Puffinus nativitatis: curated Gene Ontology annotations
Source: UniProt-GOA
Evidence codes: ISS sequence or structural similarity

mitochondrial inner membrane (cellular component, GO:0005743)
- MT-CYB (Cytochrome b): located in, ISS
